Organism: Danio rerio
Source: Gene Ontology annotations
Aspect: molecular function
Evidence codes: IBA biological aspect of ancestor; IDA direct assay; IEA electronic annotation

Genes annotated directly (4):
- s1pr1 (sphingosine-1-phosphate receptor 1): enables, IDA PMID:11112429
- lpar4: enables, IDA PMID:21971049
- lpar2b: enables, IDA PMID:21971049; IEA
- lpar6b: enables, IDA PMID:21971049; IBA

GO term: lysophosphatidic acid receptor activity
Combining with the phospholipid derivative lysophosphatidic acid, and transmitting the signal across the membrane by activating an associated G-protein.
Identifier: GO:0070915
Synonyms: LPA receptor activity
Parent terms: is a bioactive lipid receptor activity
